positive regulation of epidermal cell differentiation
Macaca mulatta, Gene Ontology annotations

Any process that activates or increases the frequency, rate or extent of epidermal cell differentiation.

Identifier: GO:0045606
Synonyms: up regulation of epidermal cell differentiation; up-regulation of epidermal cell differentiation; upregulation of epidermal cell differentiation
Parent terms: is a positive regulation of epithelial cell differentiation; is a regulation of epidermal cell differentiation; is a positive regulation of epidermis development
Regulates: positively regulates epidermal cell differentiation
Child terms with annotated genes: positive regulation of keratinocyte differentiation (17)
Aspect: biological process
Evidence codes: IEA electronic annotation

Genes annotated directly: involved in, IEA (6):
- SULT2B1 (sulfotransferase family 2B member 1)
- DSG1 (desmoglein 1)
- SFRP4 (secreted frizzled related protein 4)
- BMP4 (bone morphogenetic protein 4)
- KDF1 (keratinocyte differentiation factor 1)
- SFN (stratifin)

Further genes annotated to more specific terms (15):
- COPS3 (COP9 signalosome subunit 3)
- CYP27B1 (cytochrome P450 family 27 subfamily B member 1)
- DSP (desmoplakin)
- ETV4 (ETS variant transcription factor 4)
- FOXC1 (forkhead box C1)
- MACROH2A1 (macroH2A.1 histone)
- MACROH2A2 (macroH2A.2 histone)
- MED1 (mediator complex subunit 1)
- NCOA3 (nuclear receptor coactivator 3)
- NUMA1 (nuclear mitotic apparatus protein 1)
- PKP1 (plakophilin 1)
- PRKCH (protein kinase C eta)
- TRIM16 (tripartite motif containing 16)
- VDR (vitamin D receptor)
- ZBED2 (zinc finger BED-type containing 2)
